Compound: digitoxin
Species: Homo sapiens
Database: DSigDB
Evidence: PubChem bioassay activity

Targets (22):
- SMAD3 (SMAD family member 3): Potency 1.2589 uM
- GMNN (geminin DNA replication inhibitor): Potency 0.0651 uM; Potency 0.206 uM
- KLF5 (KLF transcription factor 5)
- NPY2R (neuropeptide Y receptor Y2)
- NFE2L2 (NFE2 like bZIP transcription factor 2): Potency 0.0164 uM
- PTBP1 (polypyrimidine tract binding protein 1)
- ESR1 (estrogen receptor 1): ER Potency (uM) 0.43547 uM; Potency 0.5482 uM
- TNFSF10 (TNF superfamily member 10)
- STAT3 (signal transducer and activator of transcription 3): IC50 0.7 uM
- IL1B (interleukin 1 beta)
- APP (amyloid beta precursor protein)
- IDH1 (isocitrate dehydrogenase (NADP(+)) 1): Potency 0.206 uM
- NOD2 (nucleotide binding oligomerization domain containing 2)
- AR (androgen receptor): Ratio Potency (uM) 0.0247039 uM; Ratio Potency (uM) 0.0459192 uM; Potency 0.1238 uM; Potency 0.4253 uM
- STK33 (serine/threonine kinase 33)
- NR3C1 (nuclear receptor subfamily 3 group C member 1): Potency 0.3548 uM; Potency 0.4253 uM
- ATAD5 (ATPase family AAA domain containing 5): Potency 0.1458 uM
- NPY1R (neuropeptide Y receptor Y1)
- SLC6A3 (solute carrier family 6 member 3)
- INS (insulin)
- NOD1 (nucleotide binding oligomerization domain containing 1)
- TDP1 (tyrosyl-DNA phosphodiesterase 1): Potency 0.206 uM; Potency 0.2909 uM; Potency 0.2986 uM
